Signature: Liver_Chan09_22genes
Species: Homo sapiens
Database: GeneSigDB
Description: Table 2. Partial list of cancer-implicated genes aberrantly regulated by the HCC–TR mutants  Abbreviations: HCC  human hepatocellular carcinoma; TR  thyroid hormone receptor
Tissue: Liver
Study organism: Human
Platform: Affy HuGene 1_0 st v1
Source paper: PMID 19749797, Table21

Genes (21):
- PLAGL1 (PLAG1 like zinc finger 1)
- TMEFF1 (transmembrane protein with EGF like and two follistatin like domains 1)
- DKK1 (dickkopf Wnt signaling pathway inhibitor 1)
- FGF2 (fibroblast growth factor 2)
- NR0B2 (nuclear receptor subfamily 0 group B member 2)
- PAWR (pro-apoptotic WT1 regulator)
- PAK1 (p21 (RAC1) activated kinase 1)
- CX3CR1 (C-X3-C motif chemokine receptor 1)
- NRCAM (neuronal cell adhesion molecule)
- APOL6 (apolipoprotein L6)
- FYN (FYN proto-oncogene, Src family tyrosine kinase)
- AGR2 (anterior gradient 2, protein disulphide isomerase family member)
- TIMP3 (TIMP metallopeptidase inhibitor 3)
- MCC (MCC regulator of Wnt signaling pathway)
- WT1 (WT1 transcription factor)
- PTPRJ (protein tyrosine phosphatase receptor type J)
- VCAN (versican)
- ERRFI1 (ERBB receptor feedback inhibitor 1)
- GPC3 (glypican 3)
- CSF1 (colony stimulating factor 1)
- CEACAM1 (CEA cell adhesion molecule 1)
